# JAK STAT signaling pathway

Organism: Mus musculus
Source: PANTHER Pathway, Enrichment Map gene sets
Note: members projected from human orthologs

Genes (9):
Jak1 Jak2 Jak3 Stat1 Stat3 Stat4 Stat5a Stat5b Stat6

Identifier: P00038
